Gene list: NAALADL2-AS3
Species: Homo sapiens
Database: Enrichr library lncHUB lncRNA Co-Expression
Set type: genes whose expression correlates most with the named gene across public RNA-seq samples
Resource: https://amp.pharm.mssm.edu/lnchub/

Genes (100):
ACTR3C, ADAM20, ADAM32, ANKAR, ANKRD36, ANKRD36B, ANKRD36C, ANKRD61, ARL13A, ATAD2B, ATXN1, BIRC6, BRAF, BRWD1, BRWD3, CCDC7, CCSER1, CD200R1L, DGKH, DIP2C-AS1, DNAH14, FSIP2, GCNT7, GDAP2, GLIPR1L1,
GPR52, GPR82, HAPSTR1, INO80D, KCNRG, KDM7A, KIAA0825, KMT2C, KRABD5, LCOR, LIN7C, LPP, MAK, MAP3K2, MBD5, MKLN1, MYSM1, N4BP2L2, NEBL, NFAT5, NHLRC2, NOTCH2NLA, NUFIP2, OCLM, OR10A2,
OR10A5, PBOV1, PHC3, PLEKHA3, POU5F2, PRSS48, PUS7L, RBM12B, RC3H1, RLIM, RO60, SFT2D2, SHPRH, SLC9C1, SPATA31G1, SPDYE1, SPDYE16, SPDYE5, SPINT4, TAS2R13, TAS2R19, TAS2R3, TAS2R30, TAS2R31, TAS2R4,
TAS2R46, TAS2R50, TRIM13, TYW5, UBN2, USP45, VMP1, VPS13A, VPS13C, WDR74, ZBTB20, ZBTB37, ZDHHC21, ZNF124, ZNF283, ZNF451, ZNF460, ZNF518A, ZNF678, ZNF717, ZNF782, ZNF81, ZNF841, ZNF891, ZNF91
